Organism: Homo sapiens
Source: Harmonizome dataset GeneRIF Biological Term Annotations
Set type: biological term
Association: gene-biological term associations from literature-supported statements describing functions of genes
Measurement: association by literature curation

Genes (16):
GJA1, ASL, FCER2, MPV17, ASS1, AGER, NPPB, ATN1, CCND1, CCR5, TP53, IL12B, HMGB1, MPO, TP63, IFNL3

Set: courses
